Organism: Homo sapiens
Source: miEAA, GO Annotations indirect mature

microRNAs (150):
hsa-let-7b-5p hsa-let-7c-5p hsa-miR-100-3p hsa-miR-103a-2-5p hsa-miR-124-3p hsa-miR-125a-5p hsa-miR-1273h-5p hsa-miR-1275 hsa-miR-1306-5p hsa-miR-1343-5p hsa-miR-141-3p hsa-miR-181a-5p hsa-miR-181b-5p hsa-miR-181c-5p hsa-miR-181d-5p hsa-miR-1827 hsa-miR-185-5p hsa-miR-186-5p hsa-miR-193a-3p hsa-miR-193b-3p hsa-miR-198 hsa-miR-205-5p hsa-miR-218-5p hsa-miR-24-3p hsa-miR-2682-5p
hsa-miR-26b-5p hsa-miR-27a-3p hsa-miR-27b-3p hsa-miR-3074-5p hsa-miR-30a-5p hsa-miR-30b-3p hsa-miR-30b-5p hsa-miR-30c-1-3p hsa-miR-30c-2-3p hsa-miR-30c-5p hsa-miR-30d-5p hsa-miR-30e-5p hsa-miR-3127-3p hsa-miR-3149 hsa-miR-3150a-3p hsa-miR-3175 hsa-miR-3187-3p hsa-miR-320a-3p hsa-miR-328-3p hsa-miR-335-5p hsa-miR-338-3p hsa-miR-340-5p hsa-miR-34b-5p hsa-miR-3606-3p hsa-miR-3613-3p
hsa-miR-3667-3p hsa-miR-3679-3p hsa-miR-3689a-3p hsa-miR-3689b-3p hsa-miR-3689c hsa-miR-3714 hsa-miR-371a-3p hsa-miR-375-3p hsa-miR-3910 hsa-miR-3977 hsa-miR-4257 hsa-miR-4282 hsa-miR-4291 hsa-miR-4297 hsa-miR-4300 hsa-miR-4306 hsa-miR-4310 hsa-miR-4327 hsa-miR-4435 hsa-miR-4477a hsa-miR-449c-5p hsa-miR-4504 hsa-miR-4525 hsa-miR-4632-3p hsa-miR-4644
hsa-miR-4665-5p hsa-miR-4691-5p hsa-miR-4701-5p hsa-miR-4707-3p hsa-miR-4719 hsa-miR-4722-3p hsa-miR-4723-5p hsa-miR-4762-5p hsa-miR-4778-3p hsa-miR-4783-3p hsa-miR-4794 hsa-miR-485-5p hsa-miR-496 hsa-miR-5010-5p hsa-miR-5011-3p hsa-miR-506-3p hsa-miR-513a-3p hsa-miR-513b-5p hsa-miR-513c-3p hsa-miR-515-5p hsa-miR-518f-3p hsa-miR-519d-5p hsa-miR-519e-5p hsa-miR-542-3p hsa-miR-548as-3p
hsa-miR-548s hsa-miR-5581-5p hsa-miR-5591-5p hsa-miR-561-3p hsa-miR-5695 hsa-miR-5698 hsa-miR-588 hsa-miR-6069 hsa-miR-6077 hsa-miR-6090 hsa-miR-625-5p hsa-miR-632 hsa-miR-652-3p hsa-miR-664a-5p hsa-miR-6726-5p hsa-miR-6727-3p hsa-miR-6731-5p hsa-miR-6747-3p hsa-miR-6749-3p hsa-miR-6752-3p hsa-miR-6756-3p hsa-miR-6763-5p hsa-miR-6779-5p hsa-miR-6780a-5p hsa-miR-6788-5p
hsa-miR-6792-3p hsa-miR-6800-3p hsa-miR-6825-5p hsa-miR-6826-3p hsa-miR-6827-5p hsa-miR-6847-5p hsa-miR-6868-3p hsa-miR-6870-5p hsa-miR-6875-3p hsa-miR-6884-5p hsa-miR-6885-3p hsa-miR-7108-3p hsa-miR-7111-5p hsa-miR-7113-3p hsa-miR-7157-5p hsa-miR-7974 hsa-miR-7977 hsa-miR-8085 hsa-miR-8485 hsa-miR-874-5p hsa-miR-887-5p hsa-miR-9-3p hsa-miR-920 hsa-miR-939-5p hsa-miR-98-5p

microRNA set: 1-acylglycerophosphocholine O-acyltransferase activity (GO:0047184)
